# Severe expressive language delay

Organism: Homo sapiens
Source: Human Phenotype Ontology gene annotations

A severe delay in the acquisition of the ability to use language to communicate needs, wishes, or thoughts.

Genes with this phenotype in their diseases (12):
- AFG2A (AAA ATPase AFG2A): Microcephaly-intellectual disability-sensorineural hearing loss-epilepsy-abnormal muscle tone syndrome (ORPHA:457351, frequent)
- ARID1B (AT-rich interaction domain 1B): Coffin-Siris syndrome 1 (OMIM:135900)
- ASXL1 (ASXL transcriptional regulator 1): Bohring-Opitz syndrome (ORPHA:97297, frequent)
- DPYD (dihydropyrimidine dehydrogenase): Dihydropyrimidine dehydrogenase deficiency (ORPHA:1675, occasional)
- EHMT1 (euchromatic histone lysine methyltransferase 1): Kleefstra syndrome due to a point mutation (ORPHA:261652, occasional)
- GRIA3 (glutamate ionotropic receptor AMPA type subunit 3): X-linked intellectual disability due to GRIA3 mutations (ORPHA:364028, occasional)
- HERC1 (HECT and RLD domain containing E3 ubiquitin protein ligase family member 1): Megalencephaly-severe kyphoscoliosis-overgrowth syndrome (ORPHA:457359, occasional)
- KMT2C (lysine methyltransferase 2C): Kleefstra syndrome due to a point mutation (ORPHA:261652, occasional)
- POGZ (pogo transposable element derived with ZNF domain): White-Sutton syndrome (ORPHA:468678, frequent)
- RSPRY1 (ring finger and SPRY domain containing 1): Progressive spondyloepimetaphyseal dysplasia-short stature-short fourth metatarsals-intellectual disability syndrome (ORPHA:457395, frequent)
- SH2B1 (SH2B adaptor protein 1): Proximal 16p11.2 microdeletion syndrome (ORPHA:261197, frequent)
- TAF1 (TATA-box binding protein associated factor 1): X-linked intellectual disability-global development delay-facial dysmorphism-sacral caudal remnant syndrome (ORPHA:480907, very frequent)

Identifier: HP:0006863
Parent terms: is a Expressive language delay
